Purine metabolism
Homo sapiens, miEAA, miRPathDB KEGG mature

microRNAs (12):
hsa-miR-1268a, hsa-let-7b-5p, hsa-miR-98-5p, hsa-miR-550a-5p, hsa-miR-3945, hsa-miR-330-5p, hsa-miR-1271-3p, hsa-miR-1292-3p, hsa-miR-6821-5p, hsa-miR-31-3p, hsa-miR-4682, hsa-miR-550a-3-5p
